Organism: Homo sapiens
Source: miEAA, HMDD precursor

microRNAs (2):
hsa-mir-21, hsa-mir-335

microRNA set: Fetal Alcohol Spectrum Disorder
